# protein secretion

Organism: Homo sapiens
Source: Gene Ontology annotations
Aspect: biological process
Evidence codes: IBA biological aspect of ancestor; IDA direct assay; IEA electronic annotation; IEP expression pattern; IMP mutant phenotype; ISS sequence or structural similarity; NAS non-traceable author statement; TAS traceable author statement

The controlled release of proteins from a cell.

Genes annotated directly (25):
- RCN3 (reticulocalbin 3): involved in, IMP PMID:16433634
- ABCA1 (ATP binding cassette subfamily A member 1): involved in, IMP (has input IL1B; occurs in macrophage; part of interleukin-1 beta production) PMID:11855831; IEA; ISS (occurs in macrophage) PMID:29937375
- LTBP2 (latent transforming growth factor beta binding protein 2): involved in, TAS PMID:8697098
- PRF1 (perforin 1): involved in, ISS; IEA
- GPLD1 (glycosylphosphatidylinositol specific phospholipase D1): involved in, IMP PMID:17720976; ISS; IBA
- ARFGAP3 (ARF GTPase activating protein 3): involved in, IEP PMID:11172815
- CRLF1 (cytokine receptor like factor 1): involved in, IDA (part of cytokine-mediated signaling pathway) PMID:10966616
- STEAP3 (STEAP3 metalloreductase): acts upstream of or within, IDA PMID:15319436 | involved in, IMP PMID:22624035
- PDIA4 (protein disulfide isomerase family A member 4): involved in, TAS PMID:2295602
- NEGR1 (neuronal growth regulator 1): acts upstream of or within, IDA PMID:27940359
- GOLPH3 (golgi phosphoprotein 3): involved in, IMP PMID:23500462
- TMEM258 (transmembrane protein 258): acts upstream of or within, IDA (has input serine protease inhibitor complex) PMID:27974209
- MTTP (microsomal triglyceride transfer protein): involved in, IDA PMID:16478722; IMP (has input APOB) PMID:23749231; IMP PMID:8876250
- GSDMD (gasdermin D): involved in, IDA PMID:33883744; IDA (part of positive regulation of inflammatory response) PMID:33883744; IDA (part of positive regulation of inflammatory response; part of pyroptotic inflammatory response) PMID:33883744; IDA PMID:37993712; 2 more
- PPY (pancreatic polypeptide): involved in, TAS PMID:2997153
- FGG (fibrinogen gamma chain): involved in, IMP (has input fibrinogen complex) PMID:18676163
- GNAS (GNAS complex locus): involved in, NAS PMID:10729789
- SVBP (small vasohibin binding protein): acts upstream of or within, IDA PMID:20736312 | involved in, IBA
- NECAB3 (N-terminal EF-hand calcium binding protein 3): involved in, NAS PMID:12780348
- SEL1L (SEL1L adaptor subunit of SYVN1 ubiquitin ligase): involved in, ISS; IEA
- ARL4D (ARF like GTPase 4D): involved in, TAS PMID:7590735
- CLSTN3 (calsyntenin 3): involved in, ISS
- CANX (calnexin): involved in, TAS PMID:8055875
- SCG2 (secretogranin II): involved in, TAS PMID:2745426
- OLFM2 (olfactomedin 2): acts upstream of or within, IDA PMID:21228389

Genes annotated directly: involved in, IBA (16):
A0A2R8YE69, MON1A, TVP23B, CTAGE8, CTAGE15, CTAGE9, TVP23C, MIA2, CTAGE1, TMEM167A, MIA3, TANGO2, CTAGE4, TANGO6, CTAGE6, TVP23A

Genes annotated directly: involved in, IEA (7):
ERP29, HPS6, BLOC1S6, SNCG, CAVIN1, RAB27A, NFKBIZ

Further genes annotated to more specific terms (43):
- WLS (Wnt ligand secretion mediator)
- RIMS2 (regulating synaptic membrane exocytosis 2)
- CPLX1 (complexin 1)
- TACR2 (tachykinin receptor 2)
- SLC4A8 (solute carrier family 4 member 8)
- RAB3A (RAB3A, member RAS oncogene family)
- PDX1 (pancreatic and duodenal homeobox 1)
- SELENOT (selenoprotein T)
- HNF1B (HNF1 homeobox B)
- PTPRN (protein tyrosine phosphatase receptor type N)
- EDNRB (endothelin receptor type B)
- PCSK5 (proprotein convertase subtilisin/kexin type 5)
- AP1M2 (adaptor related protein complex 1 subunit mu 2)
- RAB11FIP2 (RAB11 family interacting protein 2)
- PORCN (porcupine O-acyltransferase)
- PRKACA (protein kinase cAMP-activated catalytic subunit alpha)
- NAGPA (N-acetylglucosamine-1-phosphodiester alpha-N-acetylglucosaminidase)
- NEUROD1 (neuronal differentiation 1)
- STX1A (syntaxin 1A)
- GAL (galanin and GMAP prepropeptide)
- SNAPIN (SNAP associated protein)
- RAB11B (RAB11B, member RAS oncogene family)
- RAB11FIP5 (RAB11 family interacting protein 5)
- CGA (glycoprotein hormones, alpha polypeptide)
- PTPRN2 (protein tyrosine phosphatase receptor type N2)
- SLC30A8 (solute carrier family 30 member 8)
- MAFA (MAF bZIP transcription factor A)
- AP1S1 (adaptor related protein complex 1 subunit sigma 1)
- CAMK2G (calcium/calmodulin dependent protein kinase II gamma)
- CPLX3 (complexin 3)
- FSHR (follicle stimulating hormone receptor)
- SNX19 (sorting nexin 19)
- CLTRN (collectrin, amino acid transport regulator)
- ADCYAP1 (adenylate cyclase activating polypeptide 1)
- CYB5R4 (cytochrome b5 reductase 4)
- PLEK (pleckstrin)
- AP1B1 (adaptor related protein complex 1 subunit beta 1)
- VIP (vasoactive intestinal peptide)
- FSHB (follicle stimulating hormone subunit beta)
- PARK7 (Parkinsonism associated deglycase)
- HNF1A (HNF1 homeobox A)
- FAM3B (FAM3 metabolism regulating signaling molecule B)
- AP1G1 (adaptor related protein complex 1 subunit gamma 1)

Identifier: GO:0009306
Parent terms: is a protein transport; is a secretion by cell; is a establishment of protein localization to extracellular region; is a protein localization to extracellular region
Child terms with annotated genes: renin secretion into blood stream (2); insulin secretion (30); secretion of lysosomal enzymes (1); Wnt protein secretion (2); prolactin secretion (2); protein secretion by platelet (1); basolateral protein secretion (5)
